Mxi1 (MAX interactor 1, dimerization protein) (part 2 of 4)
Mus musculus, UniBind robust binding sites

Method: ChIP-seq peaks with a well-placed motif match, within 1000 bases of a transcription start site; from most of the collection's experiments

Genes with a site, most supported first, continued:
Mex3c, Smad4, Elac1, Me2, BC031181, Gm50313, Dym, Smad7, Gm20544, Smad2, Ier3ip1, ENSMUSG00000117732, Hdhd2, Haus1, Atp5f1a, Pstpip2, Epg5, Rbfa, Naa12, Txnl4a, Slc66a2, Gm50209, Nfatc1, Atp9b, Mbp,
Tshz1, Zfp407, Cndp2, Timm21, Fbxo15, Tmx3, Tesmin, 1810055G02Rik, ENSMUSG00000117739, Kmt5b, Chka, Tcirg1, ENSMUSG00000024869, Gm16312, Nudt8, 4833408A19Rik, Ndufv1, Ankrd13d, Kdm2a, Pcx, Lrfn4, Rce1, Rbm4b, Rbm4, Rbm14,
Gm21992, Zdhhc24, Mrpl11, Slc29a2, B4gat1, Gm50388, Yif1a, Rab1b, Klc2, ENSMUSG00000117710, Pacs1, Eif1ad, Banf1, Sart1, ENSMUSG00000117959, Drap1, AI837181, Ap5b1, Fam89b, Znrd2, Gm50387, Scyl1, Frmd8, Slc25a45, Cdc42ep2,
Pola2, Syvn1, Mrpl49, Fau, Znhit2, Cdca5, Zfpl1, Sac3d1, Arl2, Atg2a, Ehd1, Gm14963, Cdc42bpg, Sf1, ENSMUSG00000079467, Rasgrp2, Rps6ka4, Ccdc88b, Prdx5, Trmt112, Esrra, Ppp1r14b, Fkbp2, Vegfb, Stip1,
Macrod1, Naa40, Mark2, Spindoc, ENSMUSG00000099923, Atl3, Slc3a2, Wdr74, Tmem179b, Taf6l, Polr2g, Hnrnpul2, Ttc9c, Ubxn1, Uqcc3, Snora57, 1810009A15Rik, Mir5136, Gm49416, Ints5, Ganab, B3gat3, Eml3, Rom1, Tut1,
Asrgl1, ENSMUSG00000024658, Fth1, Rab3il1, Fads1, Fen1, Tmem258, Tmem216, Ddb1, Tkfc, Tmem109, Prpf19, Ccdc86, Mrpl16, Patl1, Osbp, Dtx4, Fam111a, Psat1, Cep78, C130060C02Rik, Carnmt1, D030056L22Rik, 1110059E24Rik, Abhd17b,
Smc5, Apba1, Pabir1, Zng1, Dock8, Smarca2, Pum3, Ak3, Rcl1, Brd10, Sgms1, Minpp1, Gm54639, Atad1, Rpp30, Pcgf5, Tnks2, Fgfbp3, Btaf1, Kif11, Fra10ac1, Noc3l, Tbc1d12, Sorbs1, Tctn3,
Entpd1, Tm9sf3, Lcor, Frat2, Rrp12, Pgam1, Mms19, Avpi1, Zfyve27, R3hcc1l, Hps1, Gm16244, Got1, Slc25a28, BC037704, Entpd7, Erlin1, Scd1, Slf2, Mrpl43, Twnk, Lzts2, Poll, Dpcd, Fbxw4,
Hps6, Ldb1, Pprc1, Nolc1, Pitx3, Gbf1, Nfkb2, 4833438C02Rik, Fbxl15, Arl3, Sfxn2, Borcs7, Cnnm2, Nt5c2, Pcgf6, Taf5, Pdcd11, Atp5mk, Calhm2, Slk, Sfr1, Gsto1, Xpnpep1, Add3, Mxi1,
Dusp5, Gm50394, Smc3, Pdcd4, Gpam, ENSMUSG00000118099, Dclre1a, Nhlrc2, Fhip2a, B230217O12Rik, Atrnl1, Rab11fip2, ENSMUSG00000091378, Cacul1, ENSMUSG00000092655, Nanos1, Prdx3, Grk5, Nmt2, Rpp38, Meig1, Dclre1c, Suv39h2, Fam107b, Sephs1,
Mcm10, Optn, Nudt5, Cdc123, Sec61a2, ENSMUSG00000085818, Usp6nl, ENSMUSG00000118578, Pfkfb3, Gm37975, Il15ra, Ankrd16, Fbh1, Pter, Rsu1, Gm13270, Trdmt1, Hacd1, Stam, Stamos, Arl5b, Nsun6, Skida1, Mllt10, ENSMUSG00000086340,
Dnajc1, Commd3, Bmi1, 4930426L09Rik, Pip4k2a, Otud1, Arhgap21, Gm13375, Enkur, Thnsl1, Pdss1, ENSMUSG00000069136, Yme1l1, Mastl, Spopl, Arrdc1, Pnpla7, Mrpl41, Nsmf, ENSMUSG00000092845, Nrarp, Nelfb, Ndor1, Tmem203, Tprn,
Anapc2, Ssna1, Man1b1, Dpp7, Uap1l1, Sapcd2, C8g, Fbxw5, Edf1, Rabl6, Ubac1, Tmem250, Lhx3, Qsox2, Snapc4, Gm13563, Pmpca, Entr1, Inpp5e, Sec16a, 0610009E02Rik, Egfl7, Gm20532, Agpat2, Snora17,
Snhg7os, Surf6, Med22, Rpl7a, Gm23969, Surf2, Surf1, Rexo4, Slc2a6, Vav2, Brd3os, Brd3, Wdr5, Mrps2, Ralgds, Tsc1, Ddx31, Gtf3c4, Setx, Med27, Coq4, Trub2, Urm1, Odf2, Dync2i2,
Set, Pkn3, Zer1, Tbc1d13, Endog, Spout1, Kyat1, Lrrc8a, ENSMUSG00000100747, Nup188, Dolk, Sh3glb2, Miga2, Dolpp1, Crat, Ptpa, Ntmt1, BC005624, Usp20, Ass1, Fubp3, Exosc2, Abl1, Nup214, Pomt1,
ENSMUSG00000086216, Golga2, Swi5, Ciz1, Bbln, Ptges2, Slc25a25, Naif1, Gm37169, Dpm2, St6galnac4, Fpgs, Tor2a, Ttc16, Ptrh1, Niban2, Gm13523, Lrsam1, Rpl12, Zbtb43, Mvb12b, Mapkap1, Gapvd1, Rabepk, Fbxw2,
Psmd5, Phf19, Cntrl, Rab14, Gsn, Stom, Ttll11, Mrrf, Rbm18, Rabgap1, Nek6, Nr6a1, Wdr38, ENSMUSG00000085755, Golga1, Scai, Qtman, Zeb2, Acvr2a, Rbm43, Rif1, Arl5a, A430018G15Rik, Stam2, Arl6ip6,
Prpf40a, Nr4a2, Gpd2, ENSMUSG00000054181, Tank, Gm13565, Gca, Bbs5, Ssb, Mettl5, ENSMUSG00000085735, Ubr3, Gorasp2, Gm26558, Dcaf17, Mettl8, Slc25a12, Hat1, Metap1d, Pdk1, Map3k20, Cdca7, Ola1, Gpr155, ENSMUSG00000087176,
Wipf1, Atf2, Lnpk, ENSMUSG00000087205, Mtx2, Hnrnpa3, Gm24574, Agps, Plekha3, Cwc22, Ube2e3, Itprid2, Nckap1, Zc3h15, Selenoh, Clp1, Timm10, Slc43a1, Ssrp1, P2rx3, Ptprj, Fnbp4, Mtch2, Ptpmt1, ENSMUSG00000091037,
Celf1, Slc39a13, Madd, Pacsin3, Ckap5, Arhgap1, Zfp408, Dgkz, Phf21a, Slc35c1, Prdm11, Ext2, Hsd17b12, Ttc17, Commd9, Ldlrad3, Trim44, Cd44, Nat10, A930018P22Rik, Hipk3, Depdc7, Qser1, Eif3m, Elp4,
Immp1l, Dnajc24, ENSMUSG00000074981, Kif18a, Lgr4, Ccdc34, Lpcat4, Nop10, Slc12a6, ENSMUSG00000096764, Emc4, Katnbl1, Aqr, Zfp770, Dph6, Gm13972, Eif2ak4, Bmf, Pak6, Knstrn, Chst14, Rpusd2, Rad51, Rmdn3, Dnajc17,
Zfyve19, Vps18, Ino80, Nusap1, Oip5, Itpka, Tyro3, Gm28042, ENSMUSG00000087458, Jmjd7, Tmem87a, Ganc, Zfp106, Haus2, Lrrc57, Cdan1, AV039307, Ttbk2, Tmem62, ENSMUSG00000105465, Ccndbp1, Lcmt2, Tubgcp4, Zscan29, Trp53bp1,
Map1a, Pdia3, Catsper2, Serf2, Hypk, Serinc4, Golm2, Gm14019, Eif3j1, ENSMUSG00000104603, Spg11, Sord, Shf, Spata5l1, Bloc1s6, Bloc1s6os, Dut, Cep152, Shc4, Eid1, Dtwd1, Fam227b, Usp8, Trpm7, Ncaph,
Itpripl1, Snrnp200, 1810024B03Rik, Ciao1, Tmem127, Dusp2, Zfp661, Mtln, Bub1, Bcl2l11, Morrbid, Zc3h8, Zc3h6, Gm10762, Ttl, ENSMUSG00000087151, Slc20a1, Gm56350, Gm24451, Snord110, Vps16, Pced1a, Ptpra, Mrps26, 4930473A02Rik,
Slc4a11, Dnaaf9, Ap5s1, Pank2, Rnf24, Slc23a2, Gm14051, Tmem230, Pcna, ENSMUSG00000087377, Mcm8, Trmt6, Crls1, Gm14104, Tmx4, Ndufaf5, Esf1, Kif16b, Kat14, Pet117, Sec23b, Dtd1, Crnkl1, Cfap61, Ralgapa2,
Xrn2, Nxt1, Zfp1004, Zfp1001, Apmap, Entpd6, Pygb, Gins1, Ninl, Nsfl1c, Fkbp1a, ENSMUSG00000087433, Psmf1, Fam110a, Csnk2a1, Tbc1d20, Trib3, H13, Pdrg1, Tm9sf4, Tspyl3, Pofut1, Plagl2, ENSMUSG00000079001, Nol4l,
Dnmt3b, ENSMUSG00000079000, Mapre1, Cbfa2t2, E2f1, Zfp341, ENSMUSG00000097602, Chmp4b, Raly, Eif2s2, Ahcy, ENSMUSG00000109877, Dynlrb1, Map1lc3a, Ncoa6, Acss2, Gss, ENSMUSG00000085010, Edem2, Mmp24os1, Eif6, Gm16098, Spag4, Phf20, Cnbd2,
Scand1, Dsn1, Samhd1, Rbl1, Rpn2, Mroh8, Manbal, Ctnnbl1, Snhg17, Ralgapb, Actr5, Sack1d, Dhx35, Top1, Srsf6, Ift52, Mybl2, Oser1, ENSMUSG00000099632, Fitm2, ENSMUSG00000053353, Ttpal, Serinc3, 0610039K10Rik, Pkig,
Ada, Tomm34, Stk4, Dnttip1, Wfdc3, Ube2c, ENSMUSG00000086453, Snx21, Acot8, Zswim3, Ctsa, Neurl2, Pltp, Zfp335, Zfp335os, Slc35h1, Trp53rka, Ncoa3, Gm11464, Trp53rkb, Arfgef2, Cse1l, Stau1, Ddx27, Slc9a8,
Rnf114, Spata2, Snai1, ENSMUSG00000085914, Gm20431, Peds1, Gm14321, Ptpn1, Pard6b, Adnp, Aurka, Cstf1, Cass4, Rtf2, LOC118568483, Rae1, Rbm38, Vapb, Stx16, Npepl1, Gnas, Nelfcd, Ctsz, Prelid3b, Zfp971,
Lsm14b, Psma7, Ss18l1, Rps21, Mir3091, Cables2, Mrgbp, Ogfr, Slc17a9, Arfgap1, Gmeb2, Rtel1, Zgpat, Arfrp1, Tpd52l2, Dnajc5, Uckl1, Zfp512b, Prpf6, Tcea2, Rgs19, Pcmtd2, E2f5, Rbis, Armc1,
Mtfr1, Hltf, Gyg1, Tbl1xr1, Ect2, 1700125G22Rik, Nceh1, Rpl22l1, ENSMUSG00000103827, ENSMUSG00000065361, ENSMUSG00000102505, ENSMUSG00000097786, Phc3, Actl6a, Ttc14, Fxr1, Gm43077, Atp11b, Dcun1d1, ENSMUSG00000085655, Exosc9, Ccna2, Hspa4l, Abhd18, 6430590A07Rik,
Larp1b, Pgrmc2, Platr4, Jade1, ENSMUSG00000103843, D3Ertd751e, Sclt1, Noct, Elf2, Naa15, Setd7, 5031434O11Rik, Gm38200, Maml3, Nhlrc3, Proser1, Ufm1, Exosc8, Alg5, Rfxap, Spart, Rnf13, Pfn2, Serp1, Eif2a,
ENSMUSG00000106553, Siah2, 4930593A02Rik, Mbnl1, Slc33a1, Gmps, Ssr3, ENSMUSG00000048916, Tiparp, 4931440P22Rik, Mir8120, Lekr1, Ccnl1, Gm37305, Rsrc1, Gfm1, Mfsd1, Kpna4, Nmd3, Ppid, Tmem131l, Mnd1, Trim2, Gatb, ENSMUSG00000085527,
Rps3a1, Gm37933, Hdgf, Mrpl24, Mettl25b, Isg20l2, Gpatch4, 1700113A16Rik, Cct3, Tsacc, Glmp, Pmf1, Slc25a44, Mex3a, Ubqln4, Lamtor2, Arhgef2, Khdc4, Gm43714, Msto1, Clk2, Thbs3, Mtx1, Krtcap2, Trim46,
Slc50a1, Adam15, Gm15417, Cks1b, Shc1, Pygo2, Pbxip1, Adar, Chrnb2, Ube2q1, 4632404H12Rik, Il6ra, Gm42809, Ltap1, Ubap2l, Gm53012, Rab13, Rps27, Jtb, Slc39a1, Snapin, Chtop, S100a13, S100a1, S100a10,
Them4, Snx27, Cgn, Rfx5, ENSMUSG00000085956, Lysmd1, Scnm1, Sema6c, Cdc42se1, Mllt11, Prune1, Mcl1, H2ac18, Gm20634, ENSMUSG00000105610, Gm38227, ENSMUSG00000064796, Gm21960, Terc, ENSMUSG00000087610, Polr3gl, Rbm8a, 6330549D23Rik, Gphr, Gja5,
Acp6, Chd1l, Gm43075, Prkab2, Pde4dip, Notch2, Wars2, Gdap2, Wdr3, Atp1a1, Csde1, Nras, Trim33, Dclre1b, Ap4b1, Gm43064, Slc16a1, Mov10, St7l, Inka2, Rap1a, Wdr77, Atp5pb, Gm42890, Dennd2d,
2010016I18Rik, Dram2, Cept1, Lrif1, Lamtor5, Strip1, ENSMUSG00000078604, Ahcyl1, Ampd2, Amigo1, Psma5, ENSMUSG00000085102, Sars1, Tmem167b, Wdr47, Clcc1, Gpsm2, Prpf38b, Eeig2, Dph5, A930005H10Rik, Extl2, Slc30a7, Rtca, Dbt,
Sass6, Trmt13, Agl, Ptbp2, Rwdd3, Abcd3, ENSMUSG00000057359, Mir760, ENSMUSG00000105057, Sec24d, Ank2, Alpk1, Fam241a, Egf, Gar1, Pla2g12a, Sec24b, Hadh, Cyp2u1, ENSMUSG00000097761, Papss1, Aimp1, Tbck, Tet2, Gm42567,
Slc9b2, Cisd2, Manba, Slc39a8, H2az1, ENSMUSG00000105676, Dnajb14, Lamtor3, Gm43689, Trmt10a, Mttp, Adh5, Metap1, Eif4e, Rap1gds1, Gtf2b, Pkn2, Gm43646, Lmo4, Sh3glb1, Odf2l, Znhit6, Bcl10, Spata1, Gng5,
Prkacb, Dnajb4, Fubp1, Miga1, Zzz3, St6galnac3, Cryz, Tyw3, Zranb2, ENSMUSG00000105834, 1810013D15Rik, Cth, Srsf11, Lrrc40, Gm43362, Depdc1a, Tmem68, Tgs1, Bpnt2, Sdcbp, Rab2a, ENSMUSG00000085558, Ndufaf6, Ccne2, Gem,
Pdp1, 1700123M08Rik, Tmem67, Otud6b, Tmem64, Nbn, Osgin2, Cpne3, Wwp1, Usp45, Coq3, Fbxl4, Ndufaf4, Ufl1, Manea, Map3k7, Mdn1, Ankrd6, Rngtt, Gm11934, Rars2, Orc3, Slc35a1, Zfp292, C9orf72,
ENSMUSG00000084828, Rigi, Tzmp1, Topors, Dnaja1, Mir207, Smu1, B4galt1, Bag1, Chmp5, Nol6, Ubap2, Dcaf12, Kif24, Nudt2, Rpp25l, Sigmar1, Galt, Vcp, Fancg, Pigo, Atosb, ENSMUSG00000096974, Tesk1, Fam221b,
Tmem8b, Ccin, Clta, Rnf38, Zcchc7, Grhpr, Polr1e, Fbxo10, Tomm5, Dcaf10, Slc25a51, Ccdc180, Tdrd7, Ncbp1, Tstd2, Trmo, Nans, Coro2a, Nr4a3, Erp44, Invs, Tex10, Zfp189, Mrpl50, Rnf20,
Smc2, Smc2os, Nipsnap3b, Abca1, Slc44a1, Tmem38b, Elp1, Abitram, Ctnnal1, Tmem245, Ptpn3, Ptgr1, Dnajc25, ENSMUSG00000092345, Hsdl2, E130308A19Rik, Inip, Snx30, Slc31a1, Fkbp15, Prpf4, Cdc26, Wdr31, Hdhd3, Alad,
Pole3, 4933430I17Rik, Atp6v1g1, Tmem268, Kdm4c, ENSMUSG00000085482, Dmac1, Zdhhc21, Ttc39b, Psip1, Ccdc171, Plin2, Dennd4c, Focad, Klhl9, Gm26566, Caap1, Plaa, Ift74, Mysm1, ENSMUSG00000086251, Usp1, Alg6, Pgm1, Ak4,
Mier1, Dnai4, Slc35d1, Usp24, Dhcr24, Cimap2, Ttc4, Cyb5rl, Mrpl37, Cdcp2, Tmem59, Tceanc2, Lrrc42, Ift25, Ndc1, Magoh, Czib, Cpt2, Scp2, Zyg11b, Coa7, Tut4, Orc1, Prpf38a, Cc2d1b,
Gm12743, Osbpl9, Cdkn2c, Faf1, Cmpk1, Gm24045, Stil, Efcab14, Atpaf1, Mob3c, Mknk1, Faah, Nsun4, Lrrc41, Uqcrh, ENSMUSG00000028698, Mast2, Ipp, Nasp, Prdx1, Hpdl, Eif2b3, Plk3, Rps8, Gm26330,
Snord55, Kif2c, Tmem53, Armh1, Rnf220, Eri3, Atp6v0b, Ipo13, St3gal3, Elovl1, Cdc20, Ebna1bp2, Cfap57, Slc2a1, P3h1, AU022252, Ybx1, Ppih, Ppcs, Zmynd12, Foxj3, Ctps1, Exo5, Zmpste24, Ppt1,
Mfsd2a, ENSMUSG00000086443, Trit1, Ppie, Macf1, Akirin1, Mycbp, Rragc, Gm12905, Utp11, Sf3a3, Yrdc, 1110065P20Rik, Cdca8, Airim, Gnl2, Dnali1, Snip1, Meaf6, Gm12932, Oscp1, Lsm10, Stk40, Thrap3, Gm25323,
Map7d1, Ago3, Ago1, Psmb2, AU040320, Ncdn, Zmym4, Sfpq, Smim12, Nkain1, Mecr, Srsf4, Epb41, ENSMUSG00000084869, Ythdf2, Gmeb1, Taf12, Trnau1ap, Rcc1, Phactr4, Med18, Dnajc8, Xkr8, Smpdl3b, Ppp1r8,
Stx12, Gm13033, Wasf2, Gpr3, Tmem222, Nudc, Gpatch3, Arid1a, Dhdds, Sh3bgrl3, Cep85, Zfp593, Pdik1l, Pafah2, Stmn1, ENSMUSG00000092812, Aunip, Mtfr1l, Ldlrap1, Maco1, Clic4, Srrm1, Rcan3, Nipal3, Hmgcl,
Pithd1, Eloa, Asap3, Zfp46, Hnrnpr, Kdm1a, Cdc42, Hspg2, Hp1bp3, Sh2d5, Kif17, Pink1, ENSMUSG00000098364, Mul1, Otud3, Akr7a5, Slc66a1, Mrto4, Emc1, Ubr4, Iffo2, Rcc2, Atp13a2, Fbxo42, Zbtb17,
ENSMUSG00000048406, Plekhm2, Ddi2, Dnajc16, Efhd2, Gm29367, Prdm2, Dhrs3, Mthfr, Clcn6, Agtrap, Pik3cd, Tmem201, Camta1, Dnajc11, Phf13, Gm9768, Nol9, Tas1r1, Plekhg5, Acot7, Icmt, Kcnab2, A430005L14Rik, Lrrc47,
Tprg1l, Tnfrsf14, Pank4, Pex10, Rer1, Morn1, Faap20, Gnb1, Nadk, Slc35e2, Cdk11b, Gm16023, Mib2, Fndc10, Ssu72, Atad3a, Atad3aos, Mrpl20, Ccnl2, Mxra8os, Dvl1, Ints11, Cptp, Acap3, Pusl1,
Sdf4, B3galt6, Agrn, AW011738, Noc2l, Pex1, Rbm48, Akap9, Cyp51, Slc25a40, Phtf2, Tmem60, Rsbn1l, A630072M18Rik, Psmc2, Dnajc2, Orc5, 6030443J06Rik, ENSMUSG00000088359, Gm43566, ENSMUSG00000105987, Pus7, Tomm7, Snhg26, Hycc1,
Klhl7, Nup42, ENSMUSG00000086769, Abcb8, Cdk5, Fastk, Tmub1, ENSMUSG00000105858, Agap3, ENSMUSG00000104190, Abcf2, Nub1, Rheb, Prkag2, 2900005J15Rik, Galnt11, ENSMUSG00000054116, 1700096K18Rik, Actr3b, Paxip1, Insig1, Rbm33, Nom1, Ube3c, Dnajb6,
ENSMUSG00000053121, Tyms, Hadha, Hadhb, Selenoi, Slc35f6, Mir5625, Tmem214, Ost4, Slc5a6, Atraid, Cad, Mpv17, ENSMUSG00000101678, Gtf3c2, Ppm1g, Ift172, ENSMUSG00000106950, Gpn1, ENSMUSG00000107142, Rbks, Babam2, Fosl2, Pisd, Prr14l,
Ywhah, Maea, Uvssa, Fam53a, ENSMUSG00000097271, Fgfr3, Nsd2, Mxd4, Rnf4, Fam193a, Tnip2, Slc75a1, Trmt44, Acox3, Grpel1, 2210406O10Rik, Tada2b, Cfap184, Tbc1d14, D5Ertd579e, Bloc1s4, Gm43701, Man2b2, Stx18, Zbtb49,
Lyar, Slc2a9, Wdr1, Rab28, Bod1l, Cpeb2, Fbxl5, Gm43182, Tapt1, Gm42984, Qdpr, Lap3, Med28, Ncapg, 1600023N17Rik, Lcorl, ENSMUSG00000105459, Dhx15, 9230114K14Rik, Sepsecs, Smim20, Stim2, Pgm2, Tbc1d1, Fam114a1,
Mir574, Klhl5, Wdr19, Rfc1, Lias, Rpl9, Ugdh, Smim14, Gm43552, ENSMUSG00000107195, Ube2k, N4bp2, Gm43323, Tmem33, Gm40314, Guf1, ENSMUSG00000107291, Commd8, Atp10d, Nfxl1, Tec, Slain2, 1700071G01Rik, Ociad1, Dcun1d4,
Snora26, Dancr, Gm43416, Rasl11b, Scfd2, Srd5a3, Exoc1, Cep135, Aasdh, Ppat, Paics, Srp72, Hopx, ENSMUSG00000087541, Rest, Polr2b, Noa1, Uba6, Rufy3, Grsf1, Mob1b, Dck, Cox18, Ankrd17, G3bp2,
Uso1, Sdad1, Nup54, Scarb2, Septin11, Gm43173, 2010109A12Rik, Ccni, Ccng2, Mrpl1, Bmp2k, Antxr2, Hnrnpd, Enoph1, Hnrnpdl, Sec31a, Lin54, ENSMUSG00000088742, Cops4, ENSMUSG00000087786, Coq2, Abraxas1, Gm43514, Gpat3, ENSMUSG00000087611,
Klhl8, Nudt9, Gm43545, Lrrc8b, ENSMUSG00000105826, Lrrc8d, Zfp326, Zfp644, Gm28039, Btbd8, Glmn, Rpap2, Dipk1a, Ccdc18, Tmed5, Dr1, Pigg, Gm43081, Tmem175, Gak, Dgkq, Idua, Fgfrl1, A430073D23Rik, Gm35315,
Gtpbp6, Zfp605, Chfr, Golga3, ENSMUSG00000086247, Ankle2, ENSMUSG00000104970, Pgam5, Ddx51, Noc4l, Ep400, Gm15559, Pus1, Chek2, Hscb, Pitpnb, ENSMUSG00000099219, Gm27680, Tpst2, Tfip11, Srrd, Hps4, Ficd, Sart3, Iscu,
Selplg, Coro1c, Alkbh2, Ung, Mmab, Mvk, Fam222a, Tchp, Gm57857, Sppl3, Acads, Mlec, Cabp1, Rnf10, Coq5, Dynll1, ENSMUSG00000086368, Srsf9, Triap1, Gatc, Gm13832, Pxn, Rplp0, Gcn1, Rab35,
1110006O24Rik, Bicdl1, Taok3, Rfc5, ENSMUSG00000086075, Fbxo21, ENSMUSG00000088085, Fbxw8, Spring1, Rnft2, Rbm19, Plbd2, Ddx54, Rita1, Ptpn11, Naa25, Mapkapk5, Adam1a, Gm42878, Acad12, Acad10, Brap, Atxn2, Pheta1, ENSMUSG00000104719,
Tctn1, Pptc7, Vps29, Rad9b, Fam216a, Gpn3, Arpc3, Anapc7, Atp2a2, Ift81, P2rx4, Camkk2, Gm43684, Anapc5, Kdm2b, Tmem120b, Psmd9, Mlxip, Gm15747, Diablo, Vps33a, Gm42651, Denr, Hip1r, Ogfod2,
ENSMUSG00000085433, Pitpnm2, Gm37415, Kmt5a, Snrnp35, Rilpl1, Gm43034, Tmed2, Ddx55, Gtf2h3, Eif2b1, Atp6v0a2, Ccdc92, Zfp664, Dhx37, Bri3bp, Aacs, Ran, Mrps17, Nipsnap2, Psph, Cct6a, Chchd2l2, Nupr2, Vkorc1l1,
Asl, Crcp, Tpst1, Kctd7, Rabgef1, Tmem248, Gm6598, Tyw1, Rcc1l, B230377A18Rik, Gtf2ird2, Gtf2i, Gtf2ird1, Gm42882, Eif4h, Limk1, Mettl27, Abhd11, Gm43372, Stx1a, Vps37d, Tbl2, Bcl7b, Baz1b, Pom121,
Rhbdd2, Por, Tmem120a, Ywhag, Polr2j, Orai2, Prkrip1, Ift22, Plod3, Znhit1, Vgf, Trim56, Ufsp1, Mir8116, Slc12a9, Pop7, 9130604C24Rik, ENSMUSG00000106237, Epo, Gnb2, ENSMUSG00000090873, Agfg2, Spacdr, Mepce, Zfp113,
Cops6, Ap4m1, Mcm7, Zfp157, A430033K04Rik, Dnaaf5, ENSMUSG00000086873, Sun1, Get4, Adap1, Chlsn, Zfand2a, Mafk, Snx8, Eif3b, Chst12, Brat1, Foxk1, Ap5z1, Wipi2, Fbxl18, Rnf216, Spdye4b, Rbak, Zfp12,
Zfp316, BC030343, Ints15, Gm42501, Zdhhc4, ENSMUSG00000089889, Kdelr2, Gm20635, Daglb, Rac1, ENSMUSG00000097287, Eif2ak1, Aimp2, ENSMUSG00000079109, Ccz1, ENSMUSG00000093856, Lmtk2, Bhlha15, Tecpr1, Gm43267, Bri3, Atp5mf, Zkscan14, Zfp655, Cdk8,
Usp12, Gtf3a, Pan3, Pomp, Ubl3, 2210417A02Rik, Gm15408, Hmgb1, Uspl1, Mm2pr, Hsph1, ENSMUSG00000106674, Brca2, N4bp2l1, Gm43129, Vps50, Sem1, Mios, Rpa3, Umad1, Gm45062, Glcci1, Coxfa4, Tmem106b, Tmem168,
Capza2, St7, ENSMUSG00000098567, ENSMUSG00000098767, ENSMUSG00000098874, Lsm8, ENSMUSG00000106874, Fam3c, Wasl, Pot1a, Zfp800, Snd1, Impdh1, Hilpda, Atp6v1f, Ahcyl2, Nrf1, Klhdc10, Cep41, Copg2, ENSMUSG00000085321, Lncpint, 2210408F21Rik, Lrguk, Slc35b4,
Akr1b1, Akr1b10, Tmem140, Cnot4, Nup205, Stmp1, D630045J12Rik, Zc3hav1l, Fmc1, Klrg2, Tbxas1, Hipk2, Braf, Mrps33, Agk, Casp2, Zyx, Tpk1, Cul1, ENSMUSG00000052241, Pdia4, Zfp786, Zfp398, Zfp777, ENSMUSG00000092928,
Malsu1, Tra2a, Ccdc126, Pals2, Osbpl3, Cycs, 5430402O13Rik, Spmip4, Hibadh, Plekha8, Znrf2, Ggct, Gars1, Kbtbd2, ENSMUSG00000108080, Nt5c3, Ppm1k, Pyurf, Lancl2, Abcg2, Tigd2, Smarcad1, Gng12, ENSMUSG00000053442, Il12rb2,
Rpia, Eif2ak3, Rmnd5a, Kdm3a, Mrpl35, Immt, Gm44771, St3gal5, Capg, Tgoln1, Kcmf1, Tmsb10, Suclg1, Pole4, Mrpl53, ENSMUSG00000087578, Mogs, 1700003E16Rik, Wdr54, Mthfd2, Gm43890, Tet3, Dguok, Stambp, Nagk,
Paip2b, Exoc6b, Sfxn5, Smyd5, Alms1, Dusp11, 4930553P18Rik, Timcc, Snrpg, Pcyox1, C87436, Pcbp1, 1600020E01Rik, Gmcl1, Gm44036, Anxa4, Gfpt1, Arhgap25, Gm44198, Rab43, Isy1, Copg1, Rab7, ENSMUSG00000108010, Eefsec,
ENSMUSG00000107561, Ruvbl1, Sec61a1, Gm44430, Mcm2, Tpra1, Plxna1, Chchd6, Txnrd3, Zxdc, Slc41a3, Iqsec1, Nup210, Hdac11, ENSMUSG00000097693, 1810044D09Rik, Tmem43, Chchd4, Xpc, Lsm3, Slc6a6, Nr2c2, Rbsn, Slc25a26, Kbtbd8,
ENSMUSG00000085413, Suclg2, Mitf, Rybp, Shq1, Ppp4r2, Trnt1, Sumf1, Itpr1, Arl8b, Edem1, Rad18, Thumpd3, Gm43868, Setd5, Gt(ROSA)26Sor, Brpf1, Gm43935, Ogg1, Gm15492, Emc3, Fancd2, Vhl, Irak2, Tatdn2,
Sec13, Atg7, Vgll4, Tamm41, Tsen2, Cand2, Mbd4, Ift122, Tmcc1, Washc2, 9530062K07Rik, Marchf8, Gm44957, Zfp637, Hnrnpf, ENSMUSG00000042087, Gm43863, Zfp248, Adipor2, Fbxl14, Erc1, Kdm5a, Cecr2, Pex26, M6pr,
Phc1, C1rl, Phb2, Emg1, Atn1, Gm45234, Spsb2, Tpi1, Cdca3, Usp5, ENSMUSG00000055818, Mlf2, Cops7a, ENSMUSG00000065765, Zfp384, Lpar5, Chd4, Nop2, Tigar, Parp11, Cracr2a, ENSMUSG00000056771, Foxm1, Rhno1, Itfg2,
Gabarapl1, ENSMUSG00000097675, Magohb, Gm44958, Smim10l1, Lrp6, Borcs5, Crebl2, Gm44238, Ddx47, H4c16, Arhgdib, Strap, Aebp2, Pyroxd1, Recql, Golt1b, C2cd5, Etfrf1, Dnai7, Mrps35, Klhl42, Caprin2, Sinhcaf, ENSMUSG00000085355,
Ndufa3, Leng1, Gm15929, Leng8, D030047H15Rik, Rdh13, Ppp1r12c, Ppp6r1, Gm44878, Tmem238, Rpl28, Isoc2b, Isoc2a, Zfp524, Gm44973, U2af2, Gm45133, Epn1, Zfp444, Zfp28, Gm20715, Clcn4, Mir5620, Zfp110, Zscan22,
Rps5, Zfp324, Trim28, Lig1, Zswim9, Selenow, Nop53, ENSMUSG00000093249, Ehd2, Bicra, Dhx34, Ccdc9, Bbc3, Sae1, Gm45508, Arhgap35, Gm44589, Slc1a5, Strn4, Fkrp, Dact3, 9330104G04Rik, Gng8, ENSMUSG00000108671, Ptgir,
Calm3, Ppp5c, Irf2bp1, Sympk, Foxa3, Fbxo46, Qpctl, Snrpd2, Opa3, Vasp, Rtn2, Fosb, Polr1g, Ercc2, Klc3, A930016O22Rik, Mark4, Trappc6a, Bloc1s3, Gemin7, Zfp296, Relb, Clptm1, Bcam, Gm26600,
Zfp94, Kcnn4, Smg9, Zfp428, Pinlyp, Xrcc1, Phldb3, Zfp574, Zfp526, Dedd2, Erf, Cic, Pafah1b3, Megf8, Ceacam1, Dmac2, Bckdha, Exosc5, Snrpa, Actmap, Itpkc, Coq8b, Ltbp4, Gm20479, Sertad1,
Pld3, 2310022A10Rik, Akt2, Zfp607b, Zfp59, Fbl, ENSMUSG00000109015, Eid2b, Timm50, Gmfg, Samd4b, Hnrnpl, Gm44702, Map4k1, Eif3k, Fam98c, ENSMUSG00000099098, Ggn, Catsperg1, Kcnk6, Yif1b, Spint2, Dpf1, Zfp84, Zfp790,
Zfp940, Gm26554, Zfp420, Zfp568, Zfp82, Gm26920, Zfp566, 1700020L13Rik, Wdr62, Alkbh6, Tyrobp, Nfkbid, Arhgap33, Psenen, U2af1l4, Gm49396, Kmt2b, Mir3569, Cox6b1, Tmem147, Tmem147os, Usf2, Gm17077, Pdcd2l, Gpi1,
Gm12758, ENSMUSG00000086526, Garre1, Lsm14a, ENSMUSG00000108732, Pepd, Cebpg, ENSMUSG00000108333, ENSMUSG00000097509, Ankrd27, Zfp507, E130304I02Rik, Uri1, Ccne1, Zfp619, Gm33989, AW146154, Gm20449, Zfp141, Zfp715, Etfb, Etfbl, Zfp719, Ctu1, ENSMUSG00000108783,
1700028J19Rik, 2410002F23Rik, Gm28496, 1700008O03Rik, Emc10, Garin5a, Ptov1, Med25, Fuz, Gm15545, Prmt1, Irf3, Scaf1, Gm45713, Flt3l, Pih1d1, Aldh16a1, Kash5, Trpm4, Ppfia3, Mtag2, Gm45619, Snrnp70, Gys1, Ruvbl2,
Bax, Sphk2, Rpl18, Grwd1, ENSMUSG00000110020, Grin2d, Odad1, Nomo1, Sergef, Saal1, Gtf2h1, Hps5, Ldha, Tsg101, Uevld, Spty2d1, Gm32031, Tmem86a, Gm45474, Zdhhc13, Prmt3, Fancf, Nipa2, ENSMUSG00000087178, Herc2,
Gm34121, Ube3a, Klf13, Mtmr10, Gm45212, Mphosph10, Mcee, Nsmce3, Tars3, Tm2d3, Snrpa1, Selenos, Gm45081, Chsy1, Adamts17, Mef2a, Gm44686, AU020206, Mrps11, Mrpl46, Aen, Mfge8, Ticrr, Kif7, Pex11a,
Wdr93, Zfp710, Idh2, Sema4b, Cib1, Gdpgp1, Ttll13, Ngrn, Vps33b, Prc1, Rccd1, Unc45a, Hddc3, Blm, Crtc3, Wdr73, Sec11a, Ramac, 3110040N11Rik, Gm45845, Gm45016, Btbd1, Efl1, Saxo2, Stard5,
Gm16638, Mesd, Gm49493, Abhd17c, Zfand6, 2610206C17Rik, Ctsc, Tmem135, Gm44995, Tmem126a, Gm44907, Tmem126b, Ankrd42, Gm37008, Pcf11, Nars2, C230038L03Rik, Gab2, Usp35, Kctd21, Alg8, Ndufc2, Kctd14, Ints4, Clns1a,
Rsf1os2, Aqp11, Capn5, ENSMUSG00000097749, Acer3, Thap12, ENSMUSG00000086477, Uvrag, Gm45185, Dgat2, Gdpd5, Arrb1, Xrra1, Spcs2, Rnf169, Pold3, Lipt2, Gm34821, Pgm2l1, Mrpl48, Rab6a, Relt, Fchsd2, Arap1, ENSMUSG00000110239,
ENSMUSG00000110195, Inppl1, Lamtor1, Tomt, Lrrc51, Numa1, Xntrpc, Rnf121, Xndc1, Pgap2, Nup98, Rhog, Fhip1b, Gm45885, Trim3, Arfip2, ENSMUSG00000089847, Gm45799, Rrp8, Ilk, Taf10, Mrpl17, Akip1, Tmem41b, Ipo7,
Wee1, Sbf2, Rnf141, Ctr9, Zbed5-ps, Usp47, Far1, Sox6, Snord14a, Rps13, Gm44777, Rps15a, Ccp110, Vps35l, ENSMUSG00000108979, Knop1, Iqck, Thumpd1, Rexo5, Eri2, Lyrm1, Dcun1d3, Uqcrc2, Mosmo, ENSMUSG00000097343,
Eef2k, Polr3e, Slc68a2, Cdr2, Mettl9, ENSMUSG00000053358, ENSMUSG00000053081, Usp31, Cog7, Gm44987, Gga2, Ubfd1, Ears2, Ndufab1, Dctn5, Palb2, Plk1, ENSMUSG00000086942, Rbbp6, ENSMUSG00000108452, Arhgap17, Kdm8, Il4ra, Xpo6, Spns1,
Rabep2, Atxn2l, Eif3c, Gm25579, Sgf29, 2510046G10Rik, Bola2, Slx1b, Ppp4c, Aldoa, Gm57854, Ino80e, Hirip3, Tmem219, Kctd13, Sez6l2, Asphd1, Kif22, Zfp553, Dctpp1, Sephs2, Gm44729, Itgal, Zfp768, Zfp747,
Zfp747l1, Zfp688, Srcap, 1700008J07Rik, Rnf40, Cfap119, Bcl7c, Mir762, Fbxl19, Setd1a, Stx4a, Zfp668, Zfp646, Kat8, Fus, Armc5, Zfp696, Rusf1, Rgs10, Tial1, Gm32816, Mcmbp, Ate1, Nsmce4a, Pstk,
Hmx2, Oat, Lhpp, Eef1akmt2, Zranb1, Edrf1, Uros, Bccip, Glrx3, Bnip3, Lrrc27, Stk32c, Gm45328, Pwwp2b, Cfap46, Gm16201, Zfp511, Tubgcp2, Bet1l, Ric8a, Gm45785, Sirt3, Psmd13, Pgghg, Ptdss2
